Organism: Homo sapiens
Source: Harmonizome dataset HMDB Metabolites of Enzymes
Set type: metabolite
Association: protein-metabolite associations by manual literature curation
Measurement: association by literature curation

Genes (34):
- PNLIPRP1 (pancreatic lipase related protein 1)
- PNPLA4 (patatin like domain 4, phospholipase and triacylglycerol lipase)
- APOA4 (apolipoprotein A4)
- MOGAT1 (monoacylglycerol O-acyltransferase 1)
- APOA1 (apolipoprotein A1)
- LIPG (lipase G, endothelial type)
- MOGAT3 (monoacylglycerol O-acyltransferase 3)
- PNLIPRP2 (pancreatic lipase related protein 2 (gene/pseudogene))
- DGAT2 (diacylglycerol O-acyltransferase 2)
- PNLIP (pancreatic lipase)
- APOB (apolipoprotein B)
- MGLL (monoglyceride lipase)
- CPT1B (carnitine palmitoyltransferase 1B)
- PLB1 (phospholipase B1)
- CES1 (carboxylesterase 1)
- SLC27A1 (solute carrier family 27 member 1)
- P4HB (prolyl 4-hydroxylase subunit beta)
- LIPA (lipase A, lysosomal acid type)
- APOE (apolipoprotein E)
- APOA5 (apolipoprotein A5)
- CETP (cholesteryl ester transfer protein)
- MTTP (microsomal triglyceride transfer protein)
- CPT2 (carnitine palmitoyltransferase 2)
- PNPLA3 (patatin like domain 3, 1-acylglycerol-3-phosphate O-acyltransferase)
- LIPC (lipase C, hepatic type)
- APOC3 (apolipoprotein C3)
- CEL (carboxyl ester lipase)
- LIPF (lipase F, gastric type)
- LPL (lipoprotein lipase)
- LIPE (lipase E, hormone sensitive type)
- MOGAT2 (monoacylglycerol O-acyltransferase 2)
- CPT1A (carnitine palmitoyltransferase 1A)
- DGAT1 (diacylglycerol O-acyltransferase 1)
- CD36 (CD36 molecule (CD36 blood group))

Set: TG(22:2(13Z,16Z)/22:4(7Z,10Z,13Z,16Z)/22:6(4Z,7Z,10Z,13Z,16Z,19Z))
Link: http://www.hmdb.ca/metabolites/HMDB54559
